Gene list: r7 part of the dorsal cochlear nucleus
Species: Mus musculus (genes given as human orthologs)
Database: Harmonizome dataset Allen Brain Atlas Adult Mouse Brain Tissue Gene Expression Profiles
Set type: tissue
Association: gene-tissue associations by differential expression of gene across tissues
Measurement: gene expression by in situ hybridization

High expression (1645):
CPSF4, KIAA1191, UPK3B, CKAP2, XPA, BMPR1A, CCPG1, CDC42BPG, MMP2, DRAM2, CTLA4, NEO1, TMEM232, APOOL, C18orf54, HEPH, KRT5, ZNF454, LGALS3BP, SLC16A9, ADORA2B, FBXO5, RBM8A, MMP14, ITGB8,
OTUD4, TIMP3, LDAF1, TMPRSS6, GP1BA, EPHX4, ZNF764, UBXN10, GSTO1, ACAA2, PRRG3, TNFRSF1A, LIAT1, MED4, DHTKD1, BRS3, TRPM3, DCUN1D1, TRIM71, EIF2A, TBC1D1, NAT9, DHX40, FANCM, EDA2R,
TRPV4, ZNF217, PGPEP1, EVI2B, PDGFB, MOV10, HSPA5, LPAR3, FETUB, PRR32, LSM14A, PCYT2, TMEM147, CEP70, AK8, ERCC3, SMPD1, MIGA1, SNTA1, NOTCH2, ARL3, PKN3, STK39, NRM, STXBP4,
ARHGDIB, PCF11, FADS2, OTX2, TKTL1, SCX, CTNND1, BUB1, FBLN5, POLE2, PHKB, THYN1, UBE2V1, EPAS1, PHPT1, ALDH6A1, NELL1, IMPG2, ENPP2, MXRA8, HBP1, NPR3, PRXL2A, MPI, CLDN2,
STEAP4, NWD1, CC2D1B, PARVA, RNASET2, CFAP263, SPRY1, MOXD1, ATP11A, ACKR4, TSPO, MGP, ACADSB, SLC4A5, CAT, SLC39A13, SLC24A5, CFAP54, INPP1, EMB, MYO1C, FKBP9, DQX1, CD164, UQCR11,
LCP1, CRTAP, FMO5, ST13, CCN5, MLF1, FBN1, PATE2, R3HCC1L, NAAA, NDST1, CLTB, NIBAN2, YIPF3, SPAST, SSH1, C5orf15, GCM1, TRIM6-TRIM34, WFDC2, CAB39L, PKD2, BGN, ESM1, BBS9,
CCL20, ACACB, SSRP1, TMEM101, ECM1, RUSF1, FOLR1, ZAN, CP, TAX1BP3, VASN, CYB561, KPTN, CEMIP, HECA, EPCIP, RBP1, CHLSN, RASIP1, CRB2, VCAM1, STARD13, TBATA, RAP2C, NOL8,
CARD9, CNOT2, ATP5PD, C2orf42, SYPL1, TMEM26, MTUS2, ACE, ROBO4, C1QA, FNDC3B, FKBP14, INPPL1, UPP1, YAE1, SPG11, MARCHF8, RMI1, VAMP8, COL4A4, DISP1, GGACT, F11R, FGD4, EMP1,
SLC5A6, TMEM72, UPF1, DAZ2, SSPOP, HEMK1, ICOS, UEVLD, TAX1BP1, SMYD4, PPIA, ZZEF1, ECH1, SOD3, FAM120A, EFEMP2, CENPU, MYO1D, MARCHF3, PCOLCE, IL6, RANBP10, HTR2B, IGF2BP2, PDLIM4,
ECRG4, ATRAID, TCAF2, FRMPD1, CORO2A, TIE1, CYP1A2, NCR1, S100A3, HPDL, OGFOD3, S1PR4, CFAP65, NPAT, C8orf82, GRB7, SATB1, PLIN4, MAPKAPK2, HOXB2, CYSLTR1, MLLT1, CPXCR1, ETV2, SMCR8,
PDK4, MRPL18, PBXIP1, PIGP, PTGFR, ANAPC1, EPN3, TBC1D9, PSENEN, DPPA5, UACA, ELMO3, OCA2, EPM2A, ALPL, ABCC1, ENG, STEAP1, SLC25A17, ABHD4, CHRAC1, TNS1, GOSR1, NME8, CYBA,
YRDC, TPCN1, ENTPD5, EFEMP1, LVRN, C12orf60, NID2, CFAP97, AOX1, IKBIP, MRPS10, CREB5, MMS19, TMEM237, COL9A3, SNAPC4, MMP28, CCDC174, CASP9, CDYL, CD82, CCDC54, ABCA4, FSTL3, STX19,
WLS, MYO7A, WBP4, ING3, TEX12, TMEM108, ESS2, PTGDS, ACOX2, TMEM205, TBXAS1, LOC646862, CFAP57, RNF185, ETFRF1, MMUT, FOXD1, C5orf52, KCNE2, CALML4, C5AR1, KANK2, IP6K3, ABRAXAS2, MGMT,
CCND3, ACTR6, ZSWIM7, GNG5, PLPPR1, DNAJC19, ZUP1, RHOD, LAPTM4A, POFUT4, DENND4C, NRXN1, BRD2, ZCCHC4, FFAR4, ELK4, HOXA9, ARMC2, ITIH2, ACE2, ZCCHC8, FST, SLC19A1, MEP1B, SLC12A2,
PTP4A2, ALS2CL, NAT1, NAALADL2, ANKAR, CHCHD6, PRRG2, ELK3, CHRNA9, PTGIR, CNPY1, PRLR, SCPEP1, PLK3, TAS2R10, MFAP4, HELB, CCDC157, TULP1, SPATA7, MOB1B, AREG, TARS2, S1PR2, ENAM,
INIP, CA14, ADGRF3, THBD, STRA6, FAF1, MELTF, IL6ST, TMEM208, STX18, MYO1H, FAM110C, TBC1D12, ZNF658, MICU3, RAB2B, TRAF2, VARS2, LYPD3, CNOT8, SLC35G1, TAS2R39, FCMR, ATP6AP2, PSMD4,
STK4, TADA2A, PHLDB2, TCN2, NEDD1, REG3A, OR13D1, ADAM2, CFAP206, TFAM, CA12, TRAM1, CBLC, PHACTR2, PHF21A, TEAD1, MIPOL1, ERI2, NFE2L1, FAM161A, EPHX1, USO1, USP2, COX10, SGK2,
BRF1, CHID1, LIM2, OR11L1, NME3, KLHDC7A, SDS, LRRC39, MNMIP1, PYROXD1, TSSK3, IGF2BP3, MAPK14, ANKMY1, SPEF1, CEP85, ADAMTSL5, NGDN, PDHA1, GOLGA1, XRCC6, SEMA3B, ZBTB48, CTNNAL1, NAT2,
MTA3, SLC46A1, GSTM5, CCR9, ARMH1, PABIR1, MTHFD1L, MFRP, CLMP, PLEKHG2, PREP, RAP1B, PPFIBP2, LRRC1, CGNL1, TP53INP2, COL4A6, TCP11X2, TRNAU1AP, UBE2D2, DYNC2LI1, IFT88, CMTM8, CCR1, PRSS58,
GBP7, ENPEP, KL, MED31, CST9L, LOC81691, SFRP1, EML4, RNF126, FLI1, MMS22L, MRPL58, SIGLEC1, SORBS3, CA2, FZD2, CFAP91, NDP, ALDH7A1, ATP7A, CTSA, LYAR, HOXD8, ZFP28, CXCR3,
AKR1D1, ZNF354C, SSUH2, NCAPD2, IDO1, GAS6, SNX9, TRIM60, CES3, OTUD6B, ZNF174, TBC1D10A, GUCA2A, MITD1, KRT7, TTR, FAM110D, C16orf90, RASSF9, TECRL, ZNF383, SLC27A1, EOGT, RILP, CAPRIN1,
SNX4, LRIG2, MRPL1, RIMOC1, PPIB, TLR1, CDKL4, FZD4, PIPOX, PDS5B, SMAD7, ID1, DCAF4, AMOTL2, CD74, ZDHHC9, MCOLN3, DHX38, COX7A1, CCR4, TCAIM, HABP2, RNFT1, MS4A1, N4BP3,
ARHGEF19, TIMD4, UNC13D, ODAD1, SGMS2, CDNF, BLVRB, MIOS, SCUBE3, GSN, INCENP, MORC4, FITM1, DDX60, WDR86, RIBC1, SLC29A4, OR51T1, SELENOP, SLC39A4, DSG1, CLDN1, SHC4, ACO2, ANXA9,
HOXC5, FGB, MAPK1IP1L, AHCYL1, SERPINH1, RXFP4, SERPINA6, ERLIN2, COIL, SVEP1, VGLL4, OR52J3, NCBP1, LOC100652824, GM2A, TLK1, C16orf46, LPCAT2, CCDC60, TNS4, ZC3H12B, INO80C, METTL4, OR2T1, RNASE6,
DTX1, SLC31A2, ZNF585A, HGH1, PHF23, H2BC10, DAD1, RLBP1, GP2, OR6B1, CDKAL1, KIRREL1, TP53BP2, CASQ1, BMP6, VPS53, TYW5, BDH2, LRP5, GPR119, LYZ, CTNNA1, SERTAD3, SOAT1, PSAP,
SLC16A8, TSSK1B, SLC16A4, UBAP1, LPAR2, LRG1, MRPL33, RP2, RHOT2, TUBE1, DHX29, NUDT9, CTC1, PRR15, THBS1, HMGCL, CXCR2, DUS2, PROX2, KLHL26, HIC1, CFAP96, GALK1, DNAH7, SOSTDC1,
ZFP69, NFAT5, COL8A2, OLIG2, CPNE2, LOC152586, LRFN4, DRC7, KLF3, TINAGL1, IGFBP7, LIF, RTEL1, ITPKB, TMEM225, ZBTB26, CPS1, ENPP5, INTS1, CBLIF, TNFRSF12A, TCAP, GGH, ZC3H12C, ACTA2,
KLHL38, NFYA, MZB1, SMARCA2, PRXL2C, SLAIN2, MCCC1, REX1BD, MIDEAS, FOXR2, ENTR1, SLC35B3, FURIN, LEPR, CDK19, LOC100129520, ADRB2, F9, BOLA3, PARD6B, OOEP, IQUB, SGK1, GUCY2D, NUFIP1,
ACTN1, TAS2R41, SHBG, CDH3, BST1, ADGRA3, TMEM169, MAP3K6, SULF1, FAP, ZBTB49, SLC43A1, C1QTNF5, ZKSCAN2, CNTD1, ZKSCAN8, MSX1, GADD45A, ZNF691, EFCAB14, ENTPD2, C3orf62, SH3BP5, AP1S2, SLC25A20,
RHOBTB3, GLP2R, DNASE1L1, MSH4, CDH17, CCDC13, PSAT1, CRYAB, IRF1, ENPP6, HS1BP3, HNF4A, GLUL, ALPK1, MAPK13, DBT, NCSTN, PRDX4, ACOT12, OR51S1, KRT18, DPY19L4, PKN2, REXO2, MROH7,
COX6B2, OSR1, PPP2R1A, LYPD6B, PHLDB1, HIP1, TGS1, FOXH1, KLHDC8B, MPHOSPH10, GCC2, HIPK3, PLAT, HAUS7, RASGRP4, ELOA, F2, GPR137, FAM216B, NUAK2, GPR150, JUN, SH2B1, MXD3, CFAP74,
SLC15A3, CCHCR1, PP2D1, MAPK4, UTP4, PRPS2, MAP3K8, RCOR1, AQP1, SYTL1, HMGCS2, OSTF1, KICS2, LAPTM4B, SLC9A1, MRC2, DTYMK, SPARC, PLD2, FNTB, WFIKKN2, PRPS1L1, PRDM9, CD81, ATP6V0A4,
ABHD2, PTPRB, CCR5, LRRK2, NAALAD2, COX6B1, KIF9, STAT4, ST6GALNAC4, BAX, MATN3, IQCF1, CREB3L2, CLYBL, FAM234A, AOAH, SCAMP4, RAB11B, TMCO5A, XPO4, AHR, CCDC80, RASSF8, CROT, MRGPRF,
PDIA4, COL1A1, GDF7, AMFR, P4HB, AQP5, KRT26, MRGPRX3, TSG101, GAS2, TRPC7, PRSS33, FKBP7, RNF7, IBA57, ETS1, ABCB8, PTPRC, SLC22A6, ERAP1, ACAD8, SLC22A8, TMEM95, C8B, HRAS,
CASS4, DLX5, FBXO16, CEP128, BPHL, CDT1, JAML, SDF2, ABTB1, GNAT3, F2RL3, ANGPT1, FBXO36, SIK2, CD300E, MTHFD1, TNS2, TAT, PLCD4, BNIP1, COL8A1, RNASEH2C, TICAM1, XKR8, ACBD5,
ADAMTS1, TLN1, ASB5, TMEM181, H2AC25, ACSS2, CBLB, NFATC1, FOXJ1, DELE1, DNAJC3, OCLN, OGDH, CREB1, DNAJC18, SLC26A2, F2RL1, TMED10, POMGNT1, HNRNPF, TTC21A, ADAT2, MED23, IGFBP2, PAG1,
B2M, XCR1, SACK1A, C15orf61, PSD2, ATP1A4, ECSCR, FABP2, CHCT1, CPED1, HADH, LNX2, APP, ANKRD13C, PLEKHG6, MRRF, HDAC8, AXIN1, RHOG, CMTM5, ZDHHC5, TYMP, TIPIN, ADGRG4, GLUD1,
BCKDHB, SDHA, KYAT3, LRATD2, C1orf115, GLB1L3, NUDT15, CD14, HAX1, IRAK1, MTHFR, CARNS1, ZNF12, LKAAEAR1, EDARADD, REC8, TMBIM1, ZHX1, CLEC6A, ELOC, RDH5, AAR2, CLHC1, LAMB1, CSK,
ARF4, ADGRA2, NAALADL1, RSPO4, NHLRC2, GPR68, ATAD2, SERPINB1, HPS4, UBE2A, UBL3, CCR3, TREML2, HYOU1, GFM2, CD2, FBXW10, PLTP, TNMD, ADAMTS4, UNC13C, C9orf78, TMEM177, ATAD2B, TMEM98,
ZBTB35, LMNB1, SLC22A14, TCF21, DHX34, CFH, EAF1, EFS, RIN3, PDIA6, CD48, PHGDH, CDH26, NACA, SETD7, NDUFB3, ATG16L2, EXOSC6, FBXW8, MAGEB1, STAP2, MRPL49, PDLIM2, SPIDR, ODAD4,
PCK1, TBXA2R, ST6GALNAC2, CCDC117, NKAPL, HMX2, GPR174, HSPG2, RGCC, BBS2, ACADL, MOCS3, EGFL8, PLXNB2, CTF1, CACHD1, STIM1, EIF3E, SUCLG2, BOK, SYVN1, POLR3G, HYAL3, PIK3R1, PRELP,
MCOLN2, NDUFB2, ATOX1, ASXL1, BZW2, RPAIN, LIPE, HSD17B12, RHOBTB1, SH2D1A, TAS2R40, PKD1L3, IFI44L, ADH1C, ELOVL3, DNALI1, DEPP1, AGPAT2, NQO2, SIRT5, CDCA5, ITPK1, ALOX5AP, NDUFA7, SCYL2,
RASA4, AXL, RCBTB1, SOFU1, TMEM106C, TMEM245, STARD6, GTSF1L, KAZALD1, ALKBH5, ABCD4, TFB1M, C17orf67, COMMD7, CXCR5, GATAD2A, TCL1A, CCNO, NEK2, RASSF7, TMEM100, HUS1, CAPG, FBRS, SLC33A1,
LIPK, STK11, BCAR3, S100A16, SUMO3, BCO1, BCL2L15, MPPE1, PIGM, PIK3C2B, ICMT, SCARF1, TOR3A, ANXA10, OR52D1, ARL11, KIF5B, RHPN1, CYP4A22, NDUFA1, LOXL4, RAB10, GEMIN6, ZNF182, TMEM71,
PPM1G, KDM3B, DNAH10, EPHB2, TMEM176A, GRK1, COLEC12, HOXD3, KLRG2, SPAG16, DAZAP2, BMAL1, EEF1AKMT2, CFAP44, CLTRN, PTH1R, MYO5C, ARHGAP22, ZNF292, GYPC, APOA2, PCDHGA4, DDX3Y, ATL3, LCA5L,
SKA1, CTNNB1, CYB5R1, PREB, SVBP, CYP4F22, SMIM24, FOXP3, TIRAP, MESD, DGKK, CSNK1G2, IL9R, ADPRHL1, OR51A7, AGA, VPREB3, CD6, CFAP298, GLB1, MYBBP1A, POLR3A, CAMKMT, OR6K2, SPTA1,
C5orf34, KCNK5, FABP4, GARS1, STAC2, CFB, HEY2, GLE1, SIN3B, MTARC2, C8orf74, NXNL2, TMEM39B, COMMD5, MCAT, ZFYVE26, MCPH1, DNAI4, SOX13, NUP42, P2RX7, PABPC1, H2BC4, FUCA1, NMD3,
ATF7IP2, HGFAC, CIMIP6, NMUR1, DCLRE1A, SLC13A4, OR4K2, ANLN, TIMM17A, SNX8, WSCD1, ZNF397, ME1, NEMP2, PRKCSH, H1-2, GJC3, MR1, CLU, MMP25, KLK6, CTSC, UBQLN1, ECHS1, TAS2R46,
ECM2, CCL2, SMAD4, VPS9D1, FOXI2, JHY, ALKBH1, DSTN, FRAT2, CSRNP2, TNFSF12, TLX3, TGFBRAP1, OSBP, AGBL5, TSACC, MRPL17, PIK3R6, CABLES2, UNC119B, MARVELD3, CLIC3, EFCAB9, WDR5B, MRPL27,
FBN2, CDKN3, EVA1B, PDGFRB, DNM3, TSPYL5, GLTP, TRIR, RPGRIP1, BSG, TBCB, ADA, CIDEB, EIF5B, SDR9C7, ITGB7, SUV39H2, TBX20, ERBB3, TEKT5, TLX1, MRPS22, LIFR, METRN, TPP1,
CYS1, MIXL1, CWC22, HADHA, TOM1L1, SLCO4A1, NDE1, MAPK15, CLCA1, SHCBP1L, ACTR3, HOXA5, XRCC2, MYOM2, GFAP, BORA, OR52H1, LAMB2, PPARG, RBKS, ITIH5, CKB, CD63, TRDMT1, PRPF4,
TCF23, GJA8, LRRC26, ETFA, TAS2R14, ECE1, ANKRD60, SEH1L, TBCD, TROAP, UVRAG, MPP7, FOXC1, NEMP1, INSR, FADS3, GATM, CCDC85A, PROSER1, CLEC14A, SLC75A1, GNAS, TRIM17, WDR36, H2AJ,
SUGCT, SLC6A20, OASL, ACVR1, SLC25A30, KIF13B, TAF1C, TNFSF13B, CXCL12, TRIOBP, LPAR6, NUDT4, PACS2, SP6, PKHD1, UGT1A1, ST8SIA6, RNASE11, SNF8, NUPR2, HFE, RETREG3, TSSK2, PRRG4, GTF2E2,
ITGB3BP, FSD2, DYNLRB2, C2CD3, NUDT12, ZNF668, RANBP6, RNH1, SKAP1, WDR43, ANKRD10, VWA3A, ETFB, UTP11, KLC3, PATZ1, UBE2F, ADGRF2P, F13A1, IL21, ATP5PO, CLDN18, PDGFA, FBLN1, NCKAP1L,
LILRB3, ATP2C1, RTTN, ANAPC16, SLC35D2, GGN, UGT2B7, NELFE, PLEKHG3, CD37, SPAG6, RBM15B, UGT2A3, MNS1, GSDME, CETN2, ANKRD23, MPDU1, ZFP36L1, UBL5, TUT7, CYP2C8, PDZK1, C10orf71, ARPC1B,
KIF16B, FAIM, ADCY10, IMPA2, FLJ22184, FAM228B, FNDC8, ARAP1, SLC39A12, DESI2, CRISPLD2, CAVIN1, PAPOLA, KPLCE, CLDN11, SPATC1, IZUMO1, TMEM267, IZUMO3, GLIS3, AMPD2, CCDC171, PUS3, KCNK7, POMC,
TMEM258, ELP4, TIGD4, CTDSPL, ARL13B, DXO, PPP1R18, RAB3IL1, ZC2HC1C, PRRX1, MSI1, CERS2, RCE1, FBH1, NUP54, KDM5C, LPAR5, H2BC7, PMP22, INTS14, SPRR1A, SORD, DIPK1C, FAM89A, INTS4,
OPTC, KCNJ13, NUP107, MYH4, CRAMP1, DAAM2, SLC25A19, FOXA2, BMX, ATP6V1B1, ANKIB1, ZSWIM4, SREBF1, COL1A2, ITGA5, PAICS, WNK1, DDAH2, GJA3, ACY3, FABP12, MACROH2A2, NR6A1, NEURL3, SFT2D2,
ZC3H8, PYCR3, DEPDC1, CFL1, ZNF800, SKIDA1, PDIA3, SCNN1B, OR14J1, GJB6, EPHB3, UBAC1, THSD7A, PLA2G12A, CDC25A, ITGB5, SOCS4, MRPL13, TMC5, NDST2, WWC2, KLHL24, SAP130, GEN1, CNN3,
PRKD3, PITX3, RPF1, SYNRG, INF2, ARMH4, CACUL1, LIMK2, TXN, BDKRB1, DDIT4, PPP2R1B, CNST, NUDT1, ICAM2, GTF2F2, MYOD1, VKORC1, SH2D4B, ACBD6, FGFRL1, HPGD, CYTL1, ZNF438, LMX1B,
FRRS1, C1S, TBX4, DNAJB9, CFD, GPR45, DTNB, ZNF580, FBXW9, RNF13, MDK, IL36B, CST3, SLC16A11, DEPDC5, SAA1, SLC9B2, CILK1, SH3D19, IGFN1, MRPS35, HEPACAM2, ZDHHC16, ZFP37, ARTN,
MAG, NDRG1, SLC16A1, PARP16, OSBPL11, HARS2, LGSN, MYF6, COL5A3, BCL2A1, PSKH1, SEC11C, HIGD1A, GCKR, BFSP2, RIGI, H1-8, SLC28A1, IFT172, SHMT1, C1orf35, ABCA6, DAB2IP, KIRREL3, CCDC182,
EIF3G, CRTC3, DCLK1, XAF1, MPC2, C6orf120, RNF152, ARHGAP25, TRAF5, SPACA1, TMEM168, ARHGEF5, LRRK1, PSME2, POLD4, NCF2, LRMDA, C12orf71, SF3B5, ACOT2, TNNI2, HIPK2, KRT73, ITFG1, SYNE2,
HNRNPA2B1, ZFP62, RAPGEF3, NCKAP5, TSTD1, PLSCR4, F11, SLC20A2, SLC35B2, DCTPP1, A4GNT, SMC3, SOX14, MMP8, CNOT11, TAPBP, NUBP1, NABP1, LIMD1, CCP110, AEBP1, GMNN, FHIP1A, TBC1D10B, PROZ,
RPL11, JPT2, METTL26, RYR1, MB21D2, METAP2, HS6ST1, SLC26A11, MED12, NFE2, ADGRG3, DENND6A, PTPRH, IQCE, ERBB2, PRAM1, UBE4A, DMAP1, CLIC4, ZDHHC23, TUSC1, ANGPT2, ASB6, STIL, ACSM2A,
TMEM171, EFHC1, GABRG3, NSMCE1, LXN, OXLD1, BEND5, SSTR3, EZR, OTOP2, OPTN, TALDO1, DSP, MTCH1, DLX3, ALKBH3, SSR4, CNOT4, NEK6, MYL9
